Organism: Homo sapiens
Source: CellMarker 2.0
Tissue: Airway
Condition: normal

Marker genes (4):
- CD28 (CD28 molecule): experiment (PMID 33765436)
- CD4 (CD4 molecule): experiment (PMID 33765436)
- FAS (Fas cell surface death receptor): reported as CD95; experiment (PMID 33765436)
- IL7R (interleukin 7 receptor): reported as CD127; experiment (PMID 33765436)

Cell type: Memory CD4+ T cell, Airway
Cell Ontology: CL:0000897
Papers: Longitudinal profiling of respiratory and systemic immune responses reveals myeloid cell-driven lung inflammation in severe COVID-19. Immunity 2021 (PMID 33765436)
